Organism: Homo sapiens
Source: Human Phenotype Ontology gene annotations

Genes with this phenotype in their diseases (18):
- MMP23B (matrix metallopeptidase 23B): 1p36 deletion syndrome (ORPHA:1606, occasional)
- PTCH1 (patched 1): Gorlin syndrome (ORPHA:377, frequent); basal cell nevus syndrome 1 (OMIM:109400)
- SUFU (SUFU negative regulator of hedgehog signaling): Gorlin syndrome (ORPHA:377, frequent)
- DMRT2 (doublesex and mab-3 related transcription factor 2): spondylocostal dysostosis 7 (OMIM:621523, 1/1)
- CASZ1 (castor zinc finger 1): 1p36 deletion syndrome (ORPHA:1606, occasional)
- PRDM16 (PR/SET domain 16): 1p36 deletion syndrome (ORPHA:1606, occasional)
- SKI (SKI proto-oncogene): 1p36 deletion syndrome (ORPHA:1606, occasional)
- TMCO1 (transmembrane and coiled-coil domains 1): Cerebrofaciothoracic dysplasia (ORPHA:1394, very frequent); craniofacial dysmorphism, skeletal anomalies, and impaired intellectual development 1 (OMIM:213980)
- PRKCZ (protein kinase C zeta): 1p36 deletion syndrome (ORPHA:1606, occasional)
- PDPN (podoplanin): 1p36 deletion syndrome (ORPHA:1606, occasional)
- HSPG2 (heparan sulfate proteoglycan 2): 1p36 deletion syndrome (ORPHA:1606, occasional)
- LUZP1 (leucine zipper protein 1): 1p36 deletion syndrome (ORPHA:1606, occasional)
- UBE4B (ubiquitination factor E4B): 1p36 deletion syndrome (ORPHA:1606, occasional)
- RERE (arginine-glutamic acid dipeptide repeats): 1p36 deletion syndrome (ORPHA:1606, occasional)
- GABRD (gamma-aminobutyric acid type A receptor subunit delta): 1p36 deletion syndrome (ORPHA:1606, occasional)
- SPEN (spen family transcriptional repressor): 1p36 deletion syndrome (ORPHA:1606, occasional)
- KCNAB2 (potassium voltage-gated channel subfamily A regulatory beta subunit 2): 1p36 deletion syndrome (ORPHA:1606, occasional)
- PTCH2 (patched 2): Gorlin syndrome (ORPHA:377, frequent)

Phenotype: Bifid ribs
A bifid rib refers to cleavage of the sternal end of a rib, usually unilateral. Bifid ribs are usually asymptomatic, and are often discovered incidentally by chest x-ray.
Identifier: HP:0000892
Synonyms: Cleft ribs; Split ribs
Parent terms: is a Abnormal rib morphology
